# HCC2885

Organism: Homo sapiens
Source: Harmonizome dataset Klijn et al., Nat. Biotechnol., 2015 Cell Line Gene Expression Profiles
Set type: cell line
Association: gene-cell line associations by differential expression of gene across cell lines
Measurement: gene expression by RNA-seq

cell line derived from lung (Klijn et al., Nat. Biotechnol., 2015)

High expression (717):
PI4K2A AQP11 PLEKHM1 WASHC2C RASAL2 UBTD1 SH2D5 PBX3 PTDSS2 STAM ABL2 HYI RILPL1 ABHD5 SPIN2A TLE4 RASAL2-AS1 ARHGEF28 LOC100506746 ABI3BP ANKRD10-IT1 MIR4435-2HG MAPKBP1 MRS2 FZD2
FABP3 TNPO1 CYTOR CEP170 SRGAP1 NEDD4 ANKRD10 RND3 GNPDA1 TEX56P CLIP1 ECI2 TMEM40 DNMBP-AS1 TTBK2 EFCAB5 SMURF2 PAWR PRXL2C CMTM7 THBS3 FNIP1 HKDC1 MIR4315-1 PALM2AKAP2
RAD18 KIF27 ATXN2 HMOX2 ATG12 RAD51D TBC1D13 ZNF880 DNMBP SPIN2B TGFBRAP1 LETM2 MRNIP PGM2 POLK RAB3IL1 FKBP15 KIF17 PHLDB2 SIPA1L3 SZT2 OXTR MSH4 EEA1 SQSTM1
GIT2 LOC100133039 HMGXB3 CDH4 HACD1 TRIM8 CERT1 NAV3 UTP25 HSD17B14 SLC35F6 PLK3 PKD1L2 SLC38A7 ADI1 DPP9 CDK17 GPR75 RPLP0P2 FAM53A CENATAC MSANTD3 GPRASP3 PEAR1 MCOLN1
CTSH PIK3C2A DYNLT4 MRPL15 HTR7P1 M6PR BAX SLC49A4 ZNF462 CPNE7 LOC100335030 PRKAG2 DYSF XPC MIR616 CEMP1 HS1BP3 ZSWIM6 FEZ2 SLC30A3 RRM2B ANKRD11 FJX1 CCDC93 TIMP2
FGD6 NNAT EPG5 CLIP4 RNF169 GAREM2 PTPRB TM4SF19-DYNLT2B FLNC HABP4 HTR2B AFAP1 PLCD3 GPSM1 BTBD10 RRAGC SLC27A4 ZBTB20 LOC100129550 DPP9-AS1 TM4SF19 MAPKAP1 AP5Z1 HMOX1 AP3M2
DUSP3 TSC1 RUSC2 GBE1 CCDC148 PPME1 MDM2 RETREG2 PPP1R14B NICOL1 KIF13A DAGLB RAB35 IL17RA SOAT1 ADARB1 NUAK2 EP400 ERCC6 CCDC71L SCARF2 PGBD3 AMDHD2 FGF2 HEBP1
ASB1 NCS1 NIBAN1 SFXN3 TMEM14C LOC100286925 NABP1 RFX2 LOC646214 PPM1F LOC100128130 FMNL3 FHIP2A CLIP2 TIGD6 PLK2 ANO6 RASGRF1 LOC100510710 GBA1LP MROH1 TMEM185B SNX8 PTPN1 LRRC8A
CLCN7 MAN2A1 MCTP1 CELF6 EMILIN3 GBA1 VEZT ADAMTS7 KCTD10 UBC NT5DC3 ZNF114 SLC27A1 PHLDA2 AP3S1 IGF2BP2 SP100 AFF1 STMN3 SP140L RPL13AP20 PRDM4 CTU1 COPRS NUDT6
GNS STAT6 CYTH3 CUL4B TRIM25 ZNF83 DOCK4 SLC61A1 CACNB3 DLG1-AS1 CPPED1 DRAM1 RDH10 FN3K TMEM240 YY2 ADAMTSL4 HGSNAT VAT1 SLC66A1 CCDC74A CFAP57 ZNF337 RGMB-AS1 RGMB
AFF4 CDK4 MGARP MEGF6 SPRING1 RAPGEF1 YTHDF3 SLC23A3 GSTO1 TPP1 E2F7 HEXB MSANTD3-TMEFF1 PPP1R26-AS1 WDR97 HSPBAP1 ARMC9 ZNF618 ZFR2 RTN4 STAU2 MZT2A CYP20A1 COL27A1 CCDC9B
FAM171A2 DDX31 EHD1 RBM19 TRIM32 C22orf23 GTF2H1 CEP250 TRAF6 PACS1 ELK3 NR3C2 SLC4A3 ZNF611 MACF1 TFE3 SDCCAG8 PXN C2CD3 KDSR SNX33 STK10 TRIM78P CDKN1A CAMK2B
PKN1 EBF4 TAS2R19 ATF7IP ROBO3 SLC15A4 EIF4EBP3 GLMP GDF15 RGS20 LRRC8E SBF2-AS1 ASAP1 PXN-AS1 AHNAK2 HPS5 BRD4 ABCA1 ARNT2 GOLGA4 LOC729162 ZBTB43 NEK7 PPFIBP1 VPS26A
CCDC92 NACC2 TXNDC9 MAP4K4 ATF7 GAPDH MEX3D SLC39A13 SPIRE1 WNT5B CRIM1 TYRO3 PPP1R15A CDC42EP2 TNFRSF6B TEX10 BOK WBP2 CLCN5 SPHK1 TRIM5 AATF ZNF354B BLOC1S3 PXDC1
CAMKK2 DTNBP1 ARRDC4 SNORD89 MDK FDXR DNAJC13 SBNO1 DPP7 PLEKHB2 CSRNP2 ABI2 CPLANE1 TCEAL1 DOCK9 AKIP1 DDIT3 AGBL2 MRPL41 CCDC142 UAP1L1 DUSP14 DYNC1H1 HERC2P2 PEA15
LARP1 VPS11 LOC100652999 SLFN5 LBX2 GNB1L MYH16 RABIF SIK2 NIBAN2 FADS3 PHLDB1 TNIP2 RAB29 PLEKHA7 WTIP CAMSAP2 LOC100506458 AHNAK AGAP2-AS1 GLRX3 WHAMM KIRREL1 GET4 TULP3
GGA2 BCL9L FTH1 PAQR7 AMOTL2 UAP1 SMARCC2 GRINA TCEAL3 ARHGAP18 ANKRD52 NF2 RHBDF2 DLG1 SHC1 FTL TBC1D2 HIC1 WNT9A KNDC1 ZSWIM4 FLJ45513 BBC3 CREBRF TMEM250
WNT3 TIGAR TOLLIP NSMAF HIVEP1 MTSS2 LOC171391 SPRED3 TRMO RIC8A INPP5E TXN PHC1 FEZ1 ADORA2B GPRASP1 MT-TQ RBP5 ATP6V1H STX2 RAB11FIP3 ANKRD50 ANKRD42 LINC00342 CLSTN3
BRI3 IGFBP6 SDCBP SLC38A1 ARMCX3-AS1 CORO1C NAP1L1 AS3MT SLC7A11-AS1 STAB2 EIF5A2 TNFAIP1 LOC100506235 LINC00630 ADAM11 MT-TI NOL8 ATG13 VPS29 APBB2 GPAT4 NDUFA8 FAM167A LIPT1 ANKRD13A
SLC38A6 IKBIP TMEM43 OCRL THSD1 LRRN4CL CCNT1 HSD3B7 RIN2 PHLDA1 CCDC15 PCNX4 HGS EZH1 NEURL1 ZNF467 DRC2 CFAP251 BORCS7-ASMT LOC100130548 SYDE1 SNORA65 CENPP UXS1 LASP1
CAPRIN2 C11orf68 REV1 ATP6V0C TICAM1 PAPPA PIERCE1 RAB11FIP5 BID ZNF121 C1RL-AS1 CLN3 IFFO1 ARL9 SDHAF2 ANK1 CRTAP HOMER3 FBXO6 NRAV RIPOR1 ATP8B1 BAIAP2 GPRC5A HSF2BP
KAT6A MIR762 NPC1 PALM GSDME DYRK1B CFLAR-AS1 ZNF562 RBMS2 DNLZ SNORC ZBTB47 LOC440028 LOC100506379 LYPLAL1 LOC100505870 OSBPL3 ANAPC13 TMSB10 XKR9 MYO9B POLR2L CAMK1 SLC36A1 ATG2A
ITGB1BP1 SOCS2 PLEKHM2 ZNF702P BAG3 TP53I3 LZTS2 CDK6 STK25 ISCU TCHP ETS1 EGFL7 ZDHHC7 ZNF621 BAIAP2L2 PLEKHG5 IKBKB TRPM7 PPP2R3B LSM11 USF2 VPS26B GJC2 ANKRD36
VWCE POGK FERRY3 TRIM65 PCGF2 CBL EHD2 SRFBP1 NUDCD3 ANKLE2 OSBPL8 DIP2B NPIPB3 HARS2 TMEM127 SLC9A7 PHLDA3 MAFG TAS2R20 CDYL WNK4 STK40 DECR2 ATP6V1C1 FDX2
KLHL22 FAM50A EGFR MYOF ZNF850 HDAC7 EPAS1 KCNH3 UBXN4 HSBP1L1 TOR1AIP2 L1CAM LINC01278 ZNF746 WASHC4 CPEB2 ZNF853 C7orf25 NUTM2A-AS1 TMEM14B RPS15AP10 POLR1G KMT2D BTBD19 PODXL
SCAMP4 OCLM TP53INP1 ZSWIM8-AS1 AMBRA1 GATD1 ATP10D RTEL1-TNFRSF6B HHEX MOSPD1 RALGDS CD274 LOC439994 ZNF554 SNORD76 ZNF189 THAP8 VPS41 IRAK1 MOSMO NOP14-AS1 RNF103 AEN ADAP2 PLCB2
TMEFF1 ZC3HAV1L KANSL3 BCL2L1 ARHGAP23 ITPKA EPS15L1 GAPVD1 FBXL16 AXL FAM174C LAMTOR1 CAVIN4 PPP1R26 EP400P1 TBX1 FBXL2 VAC14 LOC100129215 NFIC TYSND1 PACRGL MT-TM WBP1L POMT1
ZFHX3 SLC35E3 DAB2 BATF2 MORN4 KCNAB2 MIR3916 ZSWIM8 TOR4A AMMECR1L PIDD1 ELK4 NANOS1 FCHO2 KIAA1671 TMF1 DYNC1I2 GADD45A NANS DNAJB6 GAMT RRP15 PDLIM2 BMPR1A IQGAP1
TXNRD1 FAM204A AIFM2 CISD3 B9D2 NEMP1 CEL ZNF841 STAT5A CBARP ADAMTS6 LOC652276 LBX2-AS1 CMIP SNORD78 NOTCH1 STX3

Low expression (850):
ZDHHC20, INCA1, IFT88, DCAF11, CASP9, GNL1, ATG4C, ZMYM5, ULBP1, VPS52, RSPH3, GSTZ1, GNPNAT1, AGL, TMEM205, ALDH6A1, NAGA, IRAG1, WDR91, RN7SL1, CRYL1, STX18-AS1, UBE3D, LINC01547, HCG25,
FBXO48, DBT, IFT80, BICRAL, DAXX, ALKBH6, CAT, SLC4A5, TMEM14A, BCKDHB, SLC35D4, SMDT1, CA11, MTHFD2, CFAP210, ERG28, PRCP, OARD1, LYSMD4, PSPC1, NT5DC1, LOC401010, TMEM53, ZMYM2, TPCN1,
PDSS2, KCTD6, SRP54, PGM3, UQCRBP1, PPP2R5D, ANKS1A, ZBTB22, LOC100506804, FANCE, PPFIA3, SCPEP1, PPP2R5C, SELENOF, DEPDC4, SLC25A35, BBOF1, SAMD13, XRCC6, PTGR2, B3GNT1, ZFP69B, PRICKLE4, PIGS, TLE6,
UBL7-DT, LRRC28, RPS10P7, NDUFA6-DT, LOC100507002, TTLL7, LOH12CR2, RDH11, TAF11, CAMKMT, TBPL1, MAD2L1BP, H2BC17, L2HGDH, PPP1R36, PDHB, BAP1, DMAC2L, KLHDC3, OTUB2, LOC100505932, MCM3AP, LIN52, VMA22, MIR548D1,
TLE3, CCDC163, SPATA6L, ZHX1, MBIP, VMO1, SLC12A9, ALAD, MIR210HG, CCDC81, GSKIP, TAF8, TBCC, MATCAP1, RTN4IP1, FBXO24, RING1, MOSPD3, PEX7, CTH, DOP1A, RBX1, HESX1, FAM86B3P, EEFSEC,
MSRB1, HSD17B8, SETD3, PER1, PCYOX1L, FAM13A-AS1, MMD, APPL1, KLC4, ABCD3, RAB8B, SLC39A7, GOPC, LRIF1, TESK2, COMMD2, USP16, BUB1, SMA4, HPD, C1QTNF3, IGSF8, SLC25A23, PRSS27, VAPA,
NUDT22, EML6, LOC730257, STK17B, FAM229B, SRF, ANXA9, CHEK2, DLGAP5, SSX2IP, PREP, MAMSTR, PLPPR2, VIL1, AK7, SDHAF1, DISP1, SMAP2, ANKRD13C-DT, LDHD, MPV17L2, CGRRF1, DCAF5, LOC283887, ASB14,
LOC100506286, SWSAP1, C1orf52, SLC25A12, HSH2D, LIN7B, NRL, FRRS1, MCM3, CILK1, C4orf33, CHURC1-FNTB, MRPS18A, NODAL, TMED10, CCDC17, AP5M1, LRRC39, STARD5, GPSM2, WDR88, GM2A, TXNDC16, CNIH1, MRPL2,
WDR25, MYOM1, FNTB, WASH7P, FLYWCH2, TOMM6, TMX1, PIGP, BCAS3, LEPROTL1, CHCHD7, YOD1, LOC653739, KIFC1, SPTSSA, PDK3, ISCA2, CIMAP2, LRRIQ3, CEP70, FMO5, DLL3, SP4, PFKFB4, ARRB2,
KIF2C, MED6, STYX, ADD3-AS1, NFE2, FBXO16, MCM3AP-AS1, SLC7A7, RN7SL2, TFEB, HLCS, HMG20B, PHF10, RSPH9, FAM135A, MIR548AA1, FBXL9P, FBXO9, TBR1, GMDS, KHNYN, MTFP1, GTF2H4, HMGB1, EIF2B5,
SLC9A5, PFKFB1, TTK, OGFOD3, UBR2, NXT2, RABGAP1L, MINDY1, EMC9, FUT2, EPOR, SUPT3H, SASS6, LOC100507634, YBEY, PRPSAP2, RPS10-NUDT3, RSBN1, LOC100507670, RANGRF, RAB3D, ORC3, ALG14, MIR1226, NAPG,
DCLRE1C, CDC50A, GSR, RNF167, PSMG2, RTCA-AS1, LINC01140, WDR46, ZNF410, DIXDC1, SAMTOR, CDC5L, PEX3, ZNRF2, CRYZL1, ARID3C, TMEM167B, IGFLR1, KATNA1, SYNE4, ANKRD13C, BRD2, HIPK1, GRIK1, C6orf120,
IFNGR2, LOC100506476, PPIL1, H4C3, TNFRSF10C, TNFSF13B, C21orf58, PELP1, MRPL39, SIDT2, TIFA, TBC1D22B, MYBPC2, CCDC25, DCPH1, HDAC6, SRSF5, UBAP1, BMP8B, UBL7, LOC100506990, ATXN3, CLK3, CIMIP7, C19orf73,
DHPS, ZBTB9, PCOLCE-AS1, GLRX5, C17orf100, CCDC12, TMEM50B, MPI, IL17D, KIF22, RAB40B, MAP3K5, EFCAB11, FCF1, SLC39A9, GOLGA5, HOMEZ, KYAT3, NKAPP1, ZNF396, HYKK, LOC148709, GCLC, PRR4, RCHY1,
KTN1-AS1, FBXO34, CPT2, ADD3, TMEM134, ATP23, APOC1, RALBP1, SRSF3, PRKAR2A-AS1, RTKN2, LINC03040, TWSG1, MERTK, BSX, HMGN3, DRC10, AIP, DEPTOR, CCDC192, CDKN3, EHHADH-AS1, LOC100506325, ATPAF2, RPS6KA5,
SYNCRIP, HYAL3, IFNAR1, CMTR1, PRORP, RBBP8, PRMT2IP, ELMOD2, TRMT13, CYB5A, WDR82, POLR3GL, COMMD6, LMO4, MYLIP, SOD1, PPM1B, SLC12A2, GGA1, ATP5PO, G2E3, KIF4B, RUMY4, PFDN6, NDC80,
OSTC, SNHG33, MIR9-3HG, GCAT, SFXN2, TRAM2-AS1, CBX7, SERPINI1, LNP1, CDC14A, RNF31, IL10RB-DT, SEMA3G, ACADSB, CDCA8, ANAPC16, GGT7, DEPDC1, MKS1, HPF1, LMCD1, FERMT3, GCA, FUCA1, MLXIPL,
EWSR1, RNGTT, HMGN3-AS1, SNRPC, H2AC12, TRAPPC6B, GEMIN2, CDC25C, MYL6B, APH1B, TXN2, LINC01521, METTL25B, M1AP, ZNF436, LIPE, LMTK3, DNAJC28, CNNM3-DT, FRS3, C6orf89, BPGM, EEIG2, GSTM4, EXTL2,
UMAD1, FKBPL, DLST, IBTK, SLC15A2, CEP20, GLCE, TSPAN13, ASCC2, PLGRKT, PIGH, LOC100507462, CDIPTOSP, NUDT3, MYBPC3, AP4S1, NUP54, LOC100506411, TMC3, DIPK1A, TRMT11, SCFD1, VIPR1, PLA2G12A, SLC44A4,
PIGK, POLR3H, BORA, MCEE, ATG5, TSTD3P, CCT8, IL10RB, AMDHD1, SCLT1, DARS1, IFI27L1, TEX9, CDKL1, TMEM107, ACOT8, GNAI3, SLC2A6, IRAK1BP1, POLE2, NGDN, PPP1R27, AMD1, ERO1A, ST6GALNAC4,
ATP5F1A, CA5B, CFDP1, MRPL48, FGF11, SNRPD1, RCOR1, RAB3B, NDFIP2, DKFZP586I1420, FAM13A, RXRB, PTPN4, GART, YIF1A, SNW1, MPC1, ATP5PB, MYO15A, SLC18B1, INO80C, GHDC, VWA1, PCCB, PCIF1,
CATSPER2P1, PRKAB2, LOC145837, ERMAP, ZNF395, PTTG1, DNTTIP1, H1-4, TOX4, FBXO7, H2AC20, PPM1N, WDR89, SPCS1, PSMB1, EHHADH, SEH1L, HOXA5, PSRC1, ACTR5, MED11, CCDC28A, CPT1B, BBS9, THYN1,
SNORD118, PRMT5-AS1, CSRP1, KIAA1328, CATSPERD, HEBP2, DNAI7, TBC1D8B, MAML3, ARF6, KIF13B, RPF1, RARS2, CEP128, DAD1, DDX24, PGM1, EXOC5, PLK1, FAM86C2P, EIF2A, ETFDH, FBXO8, ABHD6, CDIN1,
DPH2, NAPEPLD, LOC100507546, ERN2, FAM8A1, RHOA, GATD3, SHMT1, RNF168, CBX8, ARRDC3-AS1, CCDC134, NPRL2, CCDC159, SARAF, SLC2A8, AKIRIN2, ARG2, FAF1, TDRKH, ARID5B, GLOD4, LOC643387, ADGRV1, ST7L,
AFG3L2, CPEB3, RAB2B, DERL3, PC, METTL4, CD2AP, PGAP3, TVP23C, KCNAB3, NUBPL, REEP6, GPR137C, SEC23A, ATP2A3, LOC440600, SCOC-AS1, TRAIP, POLR1C, TRA2B, ACTL6A, LANCL1, MCM5, MACROD1, GPHRA,
AREL1, AURKA, SCAMP5, HLTF, LGMN, RPPH1, MMGT1, GRK6, ARL3, PRMT5, HS2ST1, SLC4A1, ERH, ALX3, CFAP53, SLC12A2-DT, HYAL1, CDRT4, ALOX12B, NFIA, SRI, EXOC3L1, MON1A, PRR3, QARS,
HBS1L, USP33, APEH, LINC01588, MIR4639, ZNF77, XBP1, ATP7A, NDUFA6, H2AC7, GRAMD1C, CCNA2, POLR2G, SMIM45, RNF13, MGST1, SLC26A4, ATP5MJ, TEX28, GPD1L, PXK, TADA3, LOC646999, CEPT1, SCAF8,
LOC100507557, KPNA5, DYRK1A, SELENOK, CDKL5, CTNNBIP1, SUMO3, MIA2, TFIP11, NDUFV2, RPS12, SLC2A4, PLCD1, CD164, PPP1R2, RPA2, SLC10A7, RASIP1, DCTN6, HACE1, ARMC8, PTPN18, TBL1XR1, TCEANC2, NRDE2,
C14orf93, IRF2BPL, SOS2, RAD51B, ZNF362, RNF24, ARL15, IFNGR1, RASD1, FPGT-TNNI3K, LINC00526, ASCC1, FKBP14, MYO1F, LOC100630918, ADK, GMFB, LATS2, PAIP2B, ARHGEF19, DEPDC1B, ECH1, ZNG1E, THSD1P1, RUNDC3A,
SLX1A, DRAM2, ATP6V1G2-DDX39B, CREG1, LEKR1, MEGF9, DNAAF3, C3orf62, LGALS4, DENND6A, RBMXL1, TBCB, PLAGL1, JAK3, ACTA1, CSDE1, NR6A1, PECR, STAMBP, NUMB, YIPF1, SYT12, TIGD4, MELK, CASTOR1,
BCL2L15, KLHL31, MAGEF1, DDX39B, SRPK3, APOM, HSD17B10, TSC22D3, CCNC, HSCB, ZNF644, PDIK1L, ACYP1, GLCCI1, SKAP2, CCDC162P, VSIG10L, SPRY1, RAB3A, MAN1A2, ADCK1, PKDREJ, DENND11, VCPKMT, XPO5,
SIDT1, HAUS4, FPGT, PWP2, TBX19, ASL, CCDC62, ANK3, CEP76, HOXA3, PPP4R3A, QRICH1, ATRAID, PAPSS1, VIPAS39, ARID1B, TTC8, DYNLT3, MPP1, RBM23, SMU1, H2BC6, HDHD2, FHIT, PKIB,
CHRNB1, SUN2, IMPA2, SHPRH, FBXO5, IFT52, SERGEF, NPTN, FCHSD1, KIAA1143, SERBP1, DHRS4L1, HSD17B11, ELF2, ACADM, SLC25A27, TVP23C-CDRT4, CDK19, FSIP1, SRPRB, INTS6-AS1, GCDH, UBE2C, GTPBP8, LMNB1,
ZNF284, ANKMY2, SACM1L, RASL11B, STRN3, POC1A, MPPE1, LOC730101, RTBDN, COX7A2, ZBTB48, INTU, PLAG1, PIGT, MAGI3, HSP90AB1, CPSF2, TLE2, UACA, BRWD1, PSMA3, C3orf18, GSTA4, LIPA, CYB5R4
